Organism: Caenorhabditis elegans
Source: WormEnrichr library GO Biological Process AutoRIF Predicted zscore
Set type: genes predicted for the term from their co-expression with genes already linked to it

Genes (200):
aat-5, abts-3, ace-2, acy-1, acy-3, aex-3, ampd-1, arcp-1, atgp-1, bam-2, bar-1, bug-1, C06E7.2, C14A4.12, C26D10.6, C34F6.10, camt-1, cca-1, ccb-1, ceh-18, che-12, clh-2, clip-1, cpna-5, deb-1,
dgk-1, dgk-5, DH11.5, dlk-1, dmsr-1, dnbp-1, dop-5, dyc-1, dyn-1, egl-15, egl-19, egl-44, egl-8, exc-5, exc-7, exp-2, F20D6.8, F21D12.3, F28C1.3, F28E10.1, F32B5.7, F43B10.1, F49E2.5, F54E4.3, flp-13,
flp-19, frm-3, gar-1, gar-2, gbb-1, gbb-2, gei-1, gfrl-1, glr-5, gsa-1, H10E21.5, H11E01.3, hda-4, hif-1, hlh-30, ilcr-1, inx-1, ist-1, itx-1, jph-1, K02F2.5, K05F1.6, K09E4.4, kcc-2, kcnl-1,
kin-1, kin-2, kin-29, kin-36, klp-4, klu-1, kola-1, kvs-5, lec-3, let-756, lev-10, lgc-39, lim-9, lin-18, M117.1, madd-4, madf-9, marc-5, mca-2, mec-1, mef-2, mfsd-6, mlk-1, mpz-1, mrp-1,
nac-3, ncr-1, ncs-2, ncx-2, nep-11, nep-2, nep-21, nep-26, nfki-1, nhr-1, nhr-14, nhr-97, nkb-3, nlg-1, nlp-14, npr-28, nrx-1, pat-12, pde-1, pde-4, pde-6, pdf-1, pdfr-1, pes-7, pghm-1,
pitp-1, pkc-1, plc-1, qui-1, ras-1, rbf-1, rfip-1, rga-5, rgs-6, rhgf-1, rig-3, rpy-1, rskn-2, saeg-1, sbt-1, scd-2, sem-4, shl-1, sipa-1, slo-1, slo-2, snf-3, snt-4, soc-2, sol-1,
spv-1, T12A7.2, T13H5.1, T21B6.3, T23F2.2, T28D6.4, T28D6.5, tag-180, tax-6, tmc-1, tom-1, tpa-1, tps-1, trak-1, trk-1, unc-1, unc-10, unc-103, unc-104, unc-13, unc-14, unc-16, unc-18, unc-2, unc-36,
unc-41, unc-43, unc-49, unc-53, unc-7, unc-73, unc-79, unc-80, unc-82, unc-83, unc-9, unc-96, W05F2.4, W05F2.7, W06H8.6, wdr-62, xbx-5, Y42A5A.1, Y43E12A.2, Y92H12A.2, Y9C2UA.1, ZC443.4, ZC581.9, zfh-2, zyx-1

Set: activation of JUN kinase activity (GO:0007257)
